microRNA set: mir-340
Organism: Sus scrofa
Source: miEAA, miRBase Family precursor

microRNAs (2):
ssc-mir-340-1 ssc-mir-340-2
